Organism: Mus musculus
Source: miEAA, miRWalk Pathways mature

microRNAs (33):
mmu-miR-541-5p, mmu-miR-200a-3p, mmu-miR-19b-3p, mmu-miR-20a-5p, mmu-miR-194-5p, mmu-miR-17-5p, mmu-miR-184-3p, mmu-miR-758-3p, mmu-miR-125b-5p, mmu-miR-466h-5p, mmu-miR-425-5p, mmu-miR-340-5p, mmu-miR-181a-5p, mmu-miR-31-5p, mmu-miR-106b-5p, mmu-miR-16-5p, mmu-miR-297a-5p, mmu-miR-324-5p, mmu-miR-7b-5p, mmu-miR-362-5p, mmu-miR-326-3p, mmu-miR-26a-5p, mmu-miR-223-3p, mmu-miR-124-3p, mmu-miR-190a-5p,
mmu-miR-210-3p, mmu-miR-9-5p, mmu-miR-324-3p, mmu-miR-206-3p, mmu-miR-26b-5p, mmu-miR-301b-3p, mmu-miR-15a-5p, mmu-miR-30e-5p

microRNA set: mmu05217 Basal cell carcinoma
